increased RNA level during G0
Schizosaccharomyces pombe, PomBase single-locus phenotype annotations

A cell phenotype in which the amount of RNA measured in a cell when the cell is in G0 phase is higher than normal. Total RNA or a specific RNA may be affected.

Identifier: FYPO:0002945
Synonyms: increased RNA level during cell quiescence; increased RNA level during quiescence; increased transcript level during G0
Parent terms: is a increased RNA level; is a increased level of substance in cell during G0

Genes whose perturbation gives this phenotype (2):
- ter1 (ncRNA): ter1delta (deletion, gel electrophoresis) PMID:29167439
- klf1 (DNA-binding transcription factor, zf-fungal binuclear cluster type Klf1): klf1delta (deletion, transcript expression level) PMID:24167631
